Transcription factor: GCM2 (GCM transcription factor 2)
Species: Homo sapiens
Database: ChEA3 tissue library, osteoblast
Content: genes co-expressed with the factor in samples of this tissue

Co-expressed genes (300):
IGKV3-15 RP11-216M21.4 RP11-147K6.1 LYPLA1P2 TP53TG3E IGLV8-61 SLC25A39P2 TIMD4 AC009414.1 PLSCR5 ZNF519P4 ZNF861P EIF4EBP2P1 HNRNPA1P31 IGKJ3 RP11-162D9.1 RP11-681H10.1 RP11-753G20.2 IGHV3-23 OR4A7P WBP1LP8 TUBB8P3 BTBD6P1 RP11-350E12.6 KATNBL1P3
IGHM AC005041.11 PRSS41 IGKV1D-39 TMT1AP1 ADGRF5P2 AC093166.2 RP11-107C10.1 CCKBR RP11-206P5.1 CACNG1 MS4A1 RP5-964H19.2 CHIT1 AC008173.1 IGHV1OR15-6 RP11-109M19.4 AC092580.1 RP11-693J15.3 CER1 IGKC AC108032.1 CTD-2224J9.7 RP11-486E2.1 RP11-349A22.2
RP11-436J20.1 MZT1P1 RPL23AP94 AC013444.1 LHX2 CTD-2353N24.1 DUX4L27 SFTPA1 RP11-416H1.1 ARL4AP1 ADAMTS8 MTND1P3 PMCHL2 RP5-837I24.1 HNRNPA1P23 RP11-382B18.3 GSTT4 L1TD1 RP11-958J22.2 RP11-472E5.3 RP11-139F4.2 AC013470.6 DYNLL1P4 RP11-63P12.2 ASB17
FCER2 CTC-278L1.1 NELL1 RP11-58K22.2 RP11-329N22.2 RP11-529J17.1 ZNF209P HMGN3P1 DISP3 SNX20 MOGAT2 TRIM64FP RP11-6F2.3 RP4-655L22.4 BTG1P1 RP11-347H15.2 AC105339.1 SPDYE2B BPIFB1 MAP4K4 MIR9-1HG INIP TTLL8 ZNF285CP SNRPCP11
VEZF1P1 MTND4P24 MTCO1P12 VWFP1 OR2D3 RP11-345J4.1 UBTFL11 CD300LB ANKS4B PTPN2P2 RIPPLY3 AC096775.2 DCST1 SLAMF1 ASCL3 AC007283.4 RP11-628J14.1 PRKCB PAK6 OCSTAMP NUTM2E ITGAM AQP7P3 DNAAF4 CCL22
RPS3AP54 SLC4A1 ZNF969P RP11-473P24.2 AC017078.1 PLEK TEDDM1 LCP2 AL023875.1 AMY2A AOAH KASH5 TTC22 RP11-74E24.2 AL353662.1 VN1R8P LILRA5 RPL12P24 CFAP46 NCF1C SNRPEP5 HMGN2P20 ABCC12 WDFY4 IL10
MYO3B COL28A1 RP1-34L19.1 DUOX1 CTD-2033D24.2 AL022578.1 GRIN2A CNDP1 RP11-354K4.1 HPGDS TRIM31 CNR2 RP11-93O14.1 ACE2 RP11-325L12.3 PRMT8 CACNA1E CD300LF SFI1 SMIM31 RPS2P45 WDR87 GS1-531I17.3 MOBP CNBD2
GDPGP1 LPA GHRH WDR31 BOLL RP11-746P2.3 AC008565.1 HOXB13 PRRG4 IRGM HMGB1P19 GUCY2GP CDH7 RPL7L1P7 TRIM72 CTSLP2 CLDN25 NR1I3 ETV3L HSD17B13 CCDC198 SIGLEC11 OTOG SLC35G3 MAGEA10
FAM9B RSL24D1P3 MAP4K1 ZNF724 AC006509.4 FUT6 TCEANC KCNH5 RP11-670E13.3 FMN1 TTC39DP SRCIN1 RP11-402K9.1 NFAM1 RP11-293B7.1 BCL2L14 KYNUP3 FGR LRRC37A9P AC087762.1 LMAN1L PPP1R16B MYH6 SGSM1 RP11-270M14.1
ZNF723 COL20A1 KRT8P49 TGM6 ZNF726 CD33 ITGAX AC073333.1 CD84 SPMIP5 NWD1 MUC16 PRND ALAS2 DNAH3 LRFN5 TAT SBK1 BLNK TMEM151B TSBP1 TPSB2 AC007383.6 RPL21P54 GABRP
PGA3 RASSF6 CD3G KRT33A FCN1 IDO2 ONECUT1 AC079355.1 RP11-321E2.2 NCR3 MORC4 ADAM29 CLEC4M ZNF831 RAB11FIP4 NR1H4 HRH4 NDP TCAM1P PDE1B IL9RP4 SLC26A8 MYO1A HERC2P8 ZNF652P1
OR6K6 CENPL OR56A4 TCP11X2 IGHE RP11-223J15.2 AMPD1 USP17L22 INGX AC090154.1 EPHA10 GOLGA6L6 SCN4A RP11-536C10.3 FAM231C PADI6 NLRP12 ACTRT2 GUSBP10 RP11-388M20.7 IQCF4P RP11-204E4.4 CH17-223I5.1 CT45A2 CT45A8
